Disease: Dowling-Degos disease
Species: Rattus norvegicus
Database: Alliance of Genome Resources disease annotations
Description: A pigmentation disease characterized by a reticulate pattern of abnormally dark skin coloring, particularly in the body's folds and creases.
Identifier: DOID:0060256
Synonyms: acropigmentatio reticularis; dark dot disease; DDD; Dowling-Degos-Kitamura disease; reticular pigment anomaly of flexures; RPK
Parent terms: is a Hyperpigmentation; is a Genetic Skin Diseases; is a Papulosquamous Skin Diseases
Child terms with annotated genes: reticulate acropigmentation of Kitamura (1)
Evidence codes: IEA electronic annotation

Associated genes (3):
- Poglut1 (protein O-glucosyltransferase 1): implicated via orthology, IEA based on POGLUT1 (Hsa)
- Pofut1 (protein O-fucosyltransferase 1): implicated via orthology, IEA based on POFUT1 (Hsa)
- Krt5 (keratin 5): implicated via orthology, IEA based on KRT5 (Hsa)

Further genes annotated to more specific terms (1):
Adam10
